MAP3K8 (mitogen-activated protein kinase kinase kinase 8)
Homo sapiens, KEA3, PhosphoSitePlus 2021 library

Content: substrates from PhosphoSitePlus

Substrates (18):
ABL1, CDK1, CHEK1, CREB1, EIF4EBP1, EIF4G1, EZR, H2BC3, IRF3, MAP2K1, MAP2K2, MAP2K3, MAP2K6, MSN, NPM1, PLK1, RDX, RPS6KA1
